N-NITROSODIETHYLAMINE
Homo sapiens, DSigDB

Evidence: PubChem bioassay activity

Targets (2):
- ESR1 (estrogen receptor 1): Potency 30.7625 uM
- IL1B (interleukin 1 beta)
